Organism: Homo sapiens
Source: Human Protein Atlas

Genes (189):
IFNA14, XCL1, CCL7, IL16, BMP6, IL6, CSF2, CXCL5, TSLP, IL34, MSMP, IL17F, GDF11, BMP2, IL9, CXCL13, IFNA8, CKLF, OSM, PPBP, CXCL1, GREM2, BMP3, BMP7, IL17D,
TNFSF9, IL36A, LEFTY1, IL36G, EBI3, XCL2, VSTM1, IFNA10, IL22, LIF, IFNE, LTA, IL24, IFNA6, IL27, BMP10, FLT3LG, BMP15, CCL25, CCL26, SLURP1, PF4V1, TAFA5, IL18, CCL4L2,
IL12A, IL5, IL3, CXCL10, CCL24, IFNL1, TNFSF13, TNFSF12, IFNB1, CCL2, IL15, CXCL12, IFNL2, BMP8A, CXCL3, TNFSF11, CXCL16, TNFSF4, IFNA13, IL25, GDF10, IL23A, IL21, IFNA2, TNF,
IL4, AIMP1, IFNA17, NAMPT, AREG, LEFTY2, C1QTNF4, IL38, GDF3, CMTM5, CMTM1, ALKAL2, CTF1, GPI, CCL21, TNFSF10, TNFSF8, TNFSF18, IL17C, IL1A, IL36B, CXCL2, CCL17, GRN, CMTM2,
CCL15, GDF6, GDF1, NODAL, IL40, CX3CL1, CXCL6, IL10, IL26, CLCF1, CXCL11, IFNL3, EDA, CCL14, FAM3B, CCL16, IL12B, IL1B, CMTM3, GPR15LG, IL37, LTB, CCL13, SPP1, IFNA16,
GDF5, TNFSF14, IL36RN, CCL23, TNFSF13B, CCL27, TNFSF15, BMP5, IFNA5, IFNW1, IL31, IL17B, IFNA21, IL13, MIF, CXCL14, ALKAL1, GDF9, GDF15, CCL4, GDF7, MSTN, CD40LG, IFNA1, CCL18,
THPO, CMTM7, BMP4, CCL5, IL17A, GREM1, CCL11, IL2, CCL20, CER1, PF4, CCL19, IL32, SCGB3A1, CCL28, CCL3, IL33, IFNK, CSF1, CXCL9, CCL22, CMTM8, IL19, THNSL2, CXCL8,
IL20, CCL1, IFNA4, BMP8B, IL7, IFNA7, GDF2, CSF3, CCL8, BMP1, IL11, CCL3L3, IFNG, FASLG

Gene class: Cytokine
